# autosomal recessive dyskeratosis congenita 4

Organism: Rattus norvegicus
Source: Rat Genome Database disease ontology annotations
Evidence codes: ISO sequence orthology

A dyskeratosis congenita that has material basis in an autosomal recessive mutation of the TERT gene on chromosome 5p15.33.

Genes annotated directly (1):
- Tert (telomerase reverse transcriptase): ISO from ClinVar PMID:17785587

Identifier: DOID:0070021
Synonyms: DKCB4
Parent terms: is a Autosomal Recessive Dyskeratosis Congenita
